mesenchyme morphogenesis
Mus musculus, miEAA, miRPathDB GO Biological process mature

microRNAs (1):
- mmu-miR-16-5p
